# White blood cell, Embryo

Organism: Mus musculus
Source: CellMarker 2.0
Tissue: Embryo
Condition: normal

Marker genes (6):
- Ptprc (protein tyrosine phosphatase receptor type C): experiment (PMID 30787437)
- Ctss (cathepsin S): experiment (PMID 30787437)
- Selenop (selenoprotein P): experiment (PMID 30787437)
- Ly86 (lymphocyte antigen 86): experiment (PMID 30787437)
- Apoe (apolipoprotein E): experiment (PMID 30787437)
- Lyz2 (lysozyme 2): experiment (PMID 30787437)

Cell Ontology: CL:0000738
Papers: The single-cell transcriptional landscape of mammalian organogenesis. Nature 2019 (PMID 30787437)
